thrombocytosis
Homo sapiens, Harmonizome dataset GeneRIF Biological Term Annotations

A myeloma and blood platelet disease that is characterized by the presence of high platelet counts in the blood. (Human Disease Ontology, DOID_2228)

Set type: biological term
Association: gene-biological term associations from literature-supported statements describing functions of genes
Measurement: association by literature curation

Genes (21):
AR IFNA1 EPO JAK2 PML TYMP SRSF2 ICAM1 SELL ASXL1 CD177 CALR SF3B1 CPB2 P2RY12 TET2 F8 IL6 TPO THPO MPL
